Organism: Candidozyma auris
Source: Gene Ontology annotations
Aspect: molecular function
Evidence codes: IEA electronic annotation

Genes annotated directly (3):
- B9J08_001591: enables, IEA
- B9J08_002005: enables, IEA
- B9J08_002863: enables, IEA

Further genes annotated to more specific terms (28):
- B9J08_000901
- B9J08_001266
- B9J08_002231
- B9J08_002669
- B9J08_003874
- B9J08_004045
- B9J08_005018
- CJI97_000379
- CJI97_000433
- CJI97_001101
- CJI97_001274
- CJI97_001340
- CJI97_001719
- CJI97_002196
- CJI97_002722
- CJI97_002919
- CJI97_002920
- CJI97_003315
- CJI97_003384
- CJI97_003449
- CJI97_003979
- CJI97_004071
- CJI97_004105
- CJI97_004358
- CJI97_004509
- CJI97_005300
- CJI97_005321
- FBA1 (fructose-bisphosphate aldolase FBA1)

GO term: carbon-carbon lyase activity
Catalysis of the cleavage of C-C bonds by other means than by hydrolysis or oxidation, or conversely adding a group to a double bond.
Identifier: GO:0016830
Parent terms: is a lyase activity
Child terms with annotated genes: DNA photolyase activity (1); 3,4-dihydroxy-2-butanone-4-phosphate synthase activity (1); carboxy-lyase activity (18); aldehyde-lyase activity (4); oxo-acid-lyase activity (4)
